# Beta-Alanine

Organism: Homo sapiens
Source: Harmonizome dataset HMDB Metabolites of Enzymes
Set type: metabolite
Association: protein-metabolite associations by manual literature curation
Measurement: association by literature curation

Genes (17):
ABAT, ALDH1A3, ALDH1B1, ALDH2, ALDH3A1, ALDH3A2, ALDH3B1, ALDH3B2, ALDH7A1, ALDH9A1, CARNS1, CNDP1, GAD1, GAD2, SLC16A10, SLC6A6, UPB1

Link: http://www.hmdb.ca/metabolites/HMDB00056
